Organism: Sus scrofa
Source: Gene Ontology annotations
Aspect: biological process
Evidence codes: IEA electronic annotation; ISS sequence or structural similarity

Genes annotated directly (1):
- RAMP3 (receptor activity modifying protein 3): involved in, IEA; ISS

GO term: G protein-coupled receptor signaling pathway involved in heart process
An G protein-coupled receptor signaling pathway which contributes to a circulatory system process carried out by the heart.
Identifier: GO:0086103
Synonyms: G-protein coupled receptor signaling pathway involved in heart process; G-protein coupled receptor signalling pathway involved in heart process; GPCR signaling pathway involved in cardiac process; GPCR signaling pathway involved in heart process
Parent terms: is a G protein-coupled receptor signaling pathway; part of heart process
